cellular glucan metabolic process (GO:0006073)
Saccharomyces cerevisiae, YeastEnrichr library GO Biological Process 2018

Set type: genes annotated to a Gene Ontology biological process

Genes (16):
AAP1, BMH1, BMH2, EXG1, EXG2, GAC1, GIP2, GLC7, MRX18, PPG1, REG1, SHP1, SPR1, UGP1, YHL012W, YPI1
